Organism: Bos taurus
Source: Gene Ontology annotations
Aspect: molecular function
Evidence codes: IEA electronic annotation

Genes annotated directly (2):
- SIRT2 (sirtuin 2): enables, IEA
- SIRT6 (sirtuin 6): enables, IEA

GO term: NAD-dependent protein depalmitoylase activity
Catalysis of the reaction: N6-octadecanoyl-L-lysyl-[protein] + NAD+ + H2O = octadecanoyl-ADP-D-ribose + L-lysyl-[protein] + nicotinamide.
Identifier: GO:0140774
Parent terms: is a acyltransferase activity, transferring groups other than amino-acyl groups
